# Glycogen storage disease type 3

Organism: Homo sapiens
Source: Enrichr library Rare Diseases AutoRIF ARCHS4 Predictions
Set type: genes associated with a disease
Resource: https://amp.pharm.mssm.edu/geneshot/

Genes (200):
EIF4G1, APOH, PRKACA, FHL3, PACSIN3, SYPL2, ATP2A1, PPDPFL, DHRS7C, KIAA2013, FITM1, TRDN, POR, ITIH2, SEC16B, EHBP1L1, ITIH3, MBL2, PAH, NT5C1A, DCAF6, UGT2B10, PROC, FBP2, CACNA1S,
CORO6, MFN2, TNNT1, ZDHHC5, UPF1, ACSM5, SUPT6H, GJB1, CASQ1, H6PD, F11, YBX3, GYS1, SMG5, SMCO1, TMEM63B, HPN, APOC4-APOC2, HDLBP, SVIL, PPP1R3A, SLC38A3, UCP3, ANKRD23, APOC1,
LDHD, SNTB1, MYOT, USP19, SERPINA1, TCAP, AKT1, STBD1, ESRRA, C8A, AGT, DLST, CLPTM1, ITIH4, CERS2, DNASE1L1, CPB2, FTCD, SLC4A2, COQ8A, ALDH4A1, TPM2, SMTNL2, OGFR, CKM,
C8B, TCEA3, ABCD1, SERPINF2, ISY1-RAB43, MST1P2, ANG, ANO6, ZNF865, ASB10, MYLK2, MAPKAPK2, ILRUN, PLG, MGAT1, HJV, PRODH2, EPHX1, OBSCN, INPPL1, MYBPC1, APOA5, WDTC1, MYOZ1, SLC38A10,
MYPN, MYO18A, C3, FGA, TRIM54, KHNYN, ACTA1, FGL1, ITIH1, KIF1C, AMBP, ASGR2, AKT1S1, ANAPC2, PPP1R3C, PCYT2, IL13RA1, MOGS, KLHL38, TNNI2, NAGLU, TMOD4, PGAM2, MAT1A, RXRA,
C10orf71, PERM1, NFE2L1, ENO3, PEBP4, NOMO1, LRRC14B, SDF4, SYNPO, MYH2, VTN, PPP6R2, TNNC2, NUCB1, TRIP10, SLC39A14, HGD, BAG6, PGM1, F7, TAOK2, NOP9, SLN, CTDNEP1, CRAT,
P4HB, SCN4A, ORM2, RRBP1, C4A, ACADVL, CARM1, MYF6, TPCN1, MYBPC2, FURIN, PFKFB1, GAMT, ADSS1, NOMO2, ORM1, PROB1, RYR1, TMBIM1, FHOD1, STAC3, SEPHS2, SHISA4, TF, TNNT3,
MGAT4B, FYCO1, CA3, OGDH, SLC12A4, MST1, SERPIND1, PCK2, HPR, SLC2A2, CTDSP1, ALB, TXLNB, DNM2, SMTNL1, ARHGEF10L, ABCG8, C2, MYADML2, RNF123, FLII, F2, RP5-966M1.6, CLUH, RPL3L
